Organism: Homo sapiens
Source: miEAA, MNDR precursor

microRNAs (29):
hsa-mir-1287, hsa-mir-92b, hsa-mir-611, hsa-mir-1247, hsa-mir-1236, hsa-mir-9-2, hsa-mir-619, hsa-mir-129-1, hsa-mir-221, hsa-mir-296, hsa-mir-769, hsa-mir-582, hsa-mir-641, hsa-mir-326, hsa-mir-627, hsa-mir-600, hsa-mir-222, hsa-mir-9-1, hsa-mir-589, hsa-mir-129-2, hsa-mir-1180, hsa-mir-34a, hsa-mir-662, hsa-mir-511, hsa-mir-9-3,
hsa-mir-654, hsa-mir-635, hsa-mir-545, hsa-mir-935

microRNA set: Brain neoplasms
